Organism: Mus musculus
Source: DoRothEA, low-confidence levels D and E
Confidence scale: A (highest, curated) to E (lowest, predicted from motifs or co-expression)

Confidence E, positive mode of regulation (788):
Tnfaip3, Grk2, Cgn, Mau2, Lzts2, Bex6, Spart, Cdc42ep5, Agap3, Tbc1d10b, Klhl22, Dctn4, Pcif1, Armcx4, Fxr2, Mthfr, Cfap96, Atp2c2, Ccnd3, Zfp386, 4931414P19Rik, Arl8a, Sypl2, Nudcd3, Rara,
Mapre2, Mbtd1, Mafg, Pet117, Dolk, Spred3, Depdc1a, Ring1, Gmnn, Arhgef1, Pacsin3, Adap1, Npm2, Sirt2, Tmem80, Inppl1, Mms19, Apc, Btbd2, Ptdss2, Tmem240, Crb3, Bicra, Tyrp1, Ptprs,
Mypop, Phf2, Tceal5, Fmr1, Ubap2, Pltp, Mcoln1, Slc13a3, Nisch, Ubxn1, Lin52, Dvl1, Pygo2, Pin1, Mta2, Trim47, Prmt3, Zfp324, Ciao2b, Ddah2, Rfx1, Rpa1, Zfp141, Bax, Thap3,
Ushbp1, Hps3, Dip2b, Tdg, Usf2, Cbx6, Bloc1s1, Rusc1, Tmem116, Lefty1, Mtdh, Rasal3, Rela, Hoxb2, Atp6v0a1, Gpr176, Borcs6, Dbndd2, Zbtb1, Ric1, Dennd2a, Fam53b, Map3k10, Pias4, Trip6,
Dusp1, Spindoc, Med13l, Celf6, Zc3h18, Dennd6a, Ppp5c, Pcgf2, Sgo1, Mtmr10, Rab21, Map3k13, Tle5, Retreg2, Clcn5, Thrap3, Rad23a, Cx3cl1, Rtkn, Pank4, Vps33a, Ccdc92, Gatd1, Klhl28, Dnaaf1,
Tmem169, Med28, Stk11, Psme3ip1, Med13, Ethe1, Mrps18c, Supv3l1, Tbc1d20, Zc3h11a, Pkig, Tmem184b, Slc35b2, Nckap5l, Zfyve26, Bsg, Akap12, Usp9x, Zfp688, AW549877, Armcx3, Nup188, Mboat7, Scpep1, Xxylt1,
Rbm38, Zdhhc11, Mtch2, Cln3, Trpm4, Cc2d1a, Nthl1, Prickle3, 5031439G07Rik, Foxp4, Lamp1, Vps4a, Eme1, Cyp27a1, Ctsd, Ninj1, Pgap6, Sub1, Hacl2, Tbc1d1, Morc2a, Apba3, Tex12, Trim55, Tnk2,
Gbe1, Ankrd61, Commd9, Cxxc5, Cops7a, Rad9a, Gh, Ssbp4, Ppp2r5b, Trub2, Hdac5, Rab5a, Ankrd54, Sirt1, Sipa1, Ap1s2, Sptbn4, Bex2, Fam13a, Polr1d, Mob2, Cfl2, Ccdc28b, Stk17b, Ogfr,
Zfp672, Rita1, Ypel3, H2-T13, Etv1, Rhbdf2, Glis2, Lats2, Sh2b2, Cbarp, Hmg20b, Alkbh5, Slc25a51, Cnot3, Tspan9, Map3k11, Ppp2r2d, Catsperd, Rbbp6, Gas7, 6430548M08Rik, Marveld2, Wfikkn1, Rangrf, Cuta,
Arap1, Glb1l, Cacna1b, Zfp719, Kcnu1, Cntn2, Commd8, Mapk3, Pip5k1a, Ubac1, Traf2, Neu4, Kat5, Metap1d, Glipr2, Efhb, Fam3a, Amdhd2, Plekhf1, Gpsm3, Sgta, Natd1, Strn4, Ppcs, Ccnt1,
Wdr27, Rai1, Gnpda1, Plppr2, Ildr2, Nap1l4, Hoxd10, Pcbp4, Fut1, Prkcd, Gns, Erf, Cuedc1, Atosa, Gnl3l, Ltbp3, Myo9b, Eeig1, Ercc2, BC024978, Thap7, Trip10, Fbxo17, Selenow, Ccnq,
Camta2, Maff, Drc3, Polm, Pdgfb, Frmd4a, Brdt, Cdkl3, Nrl, Rab24, Odad3, Zer1, Zfp282, Trpm7, Psmb8, Sox8, Rmc1, Trim8, Rbm15, Arhgap9, Nol8, Fzr1, Smg6, Washc2, Cstb,
Hapstr1, Nptn, Zfp512, Thumpd2, Brox, Ceacam2, B4galnt3, H2-Q5, Guf1, Ncaph2, Bri3, Hpn, Tcf7l1, Urgcp, Prpf31, Foxred2, Slc45a3, Pld3, Mif4gd, Peli3, Aff4, Chaf1a, Phf19, Cdk20, Scaf1,
Gaa, Uqcc6, Trim3, Mga, Xkr9, Tceal6, Kdm4c, Fam117a, Zfp800, Madd, Cers4, Arpc5, Mtm1, Emc2, Pld6, Ceacam1, Fkbp8, Trp53i13, Rgl1, Tceal8, Pappa, Vps16, Stx4a, Ssh3, Meis3,
Phf20l1, Pin1rt1, Gprc5c, Eif4g1, Sack1g, Shf, Tcn2, Alg1, Morc2b, Shroom1, Galnt17, Zfp653, Tom1l2, Coq4, Btbd7, Ranbp3, Cyth3, Gps2, St6galnac3, Klhl12, Mcrip1, Slc12a4, Cdr2l, Haghl, Zfp865,
Kat6a, 2310022A10Rik, Gk, Fabp9, Phrf1, Rab3gap2, Gadd45g, Flot1, Mrpl36, Ripor1, Zfp768, Stk33, Ccdc106, Phf3, Nckipsd, Ube2v2, Txlng, Ptbp1, Bdnf, Bex3, Sco2, Slc61a1, Usp28, Hspg2, Gdi1,
Tceal3, Poldip3, Nfx1, Capn7, Dennd2b, Slc60a2c, Mapk8ip3, Rgs12, Flywch2, Vps26a, Dym, Wdsub1, Arhgap45, Rnf24, Atp1a1, Sdf4, Timm13, Rab3il1, Tsc2, Get4, Tyr, Plekhj1, Efemp2, Fbxo31, Shmt1,
Mapre3, Slc35f6, Gtf2h1, Nrm, Sppl3, Nbl1, Tollip, Armcx2, Tmc6, Bptf, Ahdc1, Cbx5, Gtf2a1, Phc3, Vps72, Jmjd8, Mydgf, Atp6v1g1, Ubtd1, Hoxd11, Lypd1, Ptov1, Dnajb12, Klc2, Ube2m,
Tada1, Slc60a2a, Apbb1, Phlda3, Coa7, Med15, Bcl7c, Gna11, Dtnbp1, Ndufs7, Galns, Tmem185b, Angptl2, Atxn1l, Lonp1, Atp7a, Acox1, Hcfc1r1, Ccm2, Tex29, Prrc2a, Ltap1, Ykt6, Igf2r, Sorbs3,
Pi4ka, Cnppd1, Mob3a, Smyd4, Lrrc37a, Hnrnph2, Lamtor4, Arrdc1, Slc36a1, Ntmt1, Mrps2, Card19, Tmeff2, Gpsm2, Picalm, Prorp, Ankrd13d, Ccdc22, Ehmt2, Sh3gl1, Osbpl8, Dohh, Raly, Pou6f1, Sema4c,
Pierce1, Sik3, Ace2, Sae1, Rab31, Ablim2, Aip, Fdx2, Rcbtb1, Azi2, Ogdhl, Miga2, Plbd2, Rasgrp2, Rassf1, Pacs2, Arhgap6, Ilf3, Pde9a, Rspry1, Rusc2, Sbno1, Enkd1, Znrf1, Prpf6,
Apex1, Clcn6, Ezh1, Wwp2, Dtx2, Hdac4, Ctsb, Txnl1, Ap4m1, Tnfsf12, Usp20, Col18a1, Azin2, Rhno1, Sgsh, Eya2, Adam8, Zbtb40, Atp6v1h, Maf1, Vsir, Phf1, Polrmt, Cpne1, Rnf115,
Rragb, Taf6l, Tulp3, Thop1, Trappc2l, Axin1, Wbp2nl, Nrf1, Tsr3, Tesk1, Rcan3, Dyrk1a, Tef, Rnft2, Ube4b, 2510039O18Rik, Dtx3, Pip4k2c, Hexa, Cacna2d4, Usp32, Acsf2, Caskin2, B020011L13Rik, Prcd,
Arfgef2, Atn1, Pip4p1, Uck1, Syngr2, Tsc1, Mrpl27, Eif4e, Wrnip1, Hnrnpd, Tgif2, Lactb2, Hspbap1, Coro7, Wdr90, Mta1, Qtrt1, Zfp787, Minar1, Erp29, E4f1, Uqcrc2, Abhd8, Tsc22d4, Ugt1a1,
Prkcsh, Dhps, Tmem108, Socs5, Cdk7, Tssc4, Irf7, Mark2, Commd4, Tmem201, Tnfrsf14, Arvcf, Serf2, Arhgef17, Tcea2, Rpusd4, Ints11, Rabep2, Gna13, Rmnd5b, Armcx6, Nat14, Npy1r, Dck, Rbm18,
Plin2, Marf1, Supt16, Agtrap, Cdc42ep1, Hps5, Fcho1, Vps50, Dbp, Hoxc5, Rbbp4, Tec, Ppp6r3, Osgep, Cdc34b, Slc25a32, Gigyf2, Sumf1, Ceacam10, Ggt7, Brd2, Crip2, S1pr4, Cd320, Rnf166,
Rab11fip4, Hnrnpa3, Vgf, Hnrnpm, Plat, Bcorl1, Tbkbp1, Cyfip2, Plekhg2, Gnb2, Pard6a, Tmem258, Hcfc2, Zfp647, Sstr1, Naa40, Dvl2, Akap10, Chlsn, Aida, Rnf146, Rhbdf1, Banp, Sox12, Dnmt3a,
Utp20, Marchf9, Hsf1, Slc2a13, Krabd3, Rras, Slc33a1, Fbxl5, Comtd1, Prmt2ip, Ptch1, Sumo3, Ppp1r9b, Mfhas1, Kif7, Crocc, Zfp292, Ppp1r12c, Marchf8, Fcgrt, Gnptg, Eif3b, Akap8l, Bcar1, Kctd2,
Cfap251, Fam131a, Cul5, Zfand2b, Irf2bp1, Brf1, Lin7b, Camkk1, Il16, Capn10, Steep1, Fndc3a, Misp3, Relb, Zfp428, Tom1, Prr14, Tsen54, Zbtb17, Snap29, Mrgbp, Mapk1, Camk1, Unc93b1, Lnpk,
Git1, Cep162, Cabin1, Tcf3, Dcaf15, Mbd5, Tceal1, Apbb3, Map7d1, Fhod1, Pkn1, Vpreb3, Nelfb, Micos13, Zmynd12, Ppp6r2, Bex1, Rassf2, Twf2, Bex4, Pde11a, Wdr81, Lefty2, Grhpr, Rc3h2,
Rapsn, Cd164, Osbpl1a, Anln, Foxm1, Sc5d, Slc60a2b, Acd, Snrpa, Chic1, Cdc34, Depdc7, Kat8, Ubap2l, Ccar1, Guk1, Bmi1, Lrsam1, Ube2b, Mboat2, AI837181, Gpx1, Wdr62, Dnajb2, Hmox1,
Htra2, Sgsm2, C1qtnf2, Inafm1, Tnpo2, Foxo6, Pced1a, Aldh6a1, Plcb3, Crtc2, Dnajc16, Cdh23, Arhgef10l

Transcription factor: Tfeb (transcription factor EB)
